microRNA set: Taf1
Species: Mus musculus
Database: miEAA, miRTarBase mature

microRNAs (10):
mmu-miR-129-1-3p, mmu-miR-129-2-3p, mmu-miR-190a-5p, mmu-miR-3064-5p, mmu-miR-3085-3p, mmu-miR-3087-3p, mmu-miR-3110-5p, mmu-miR-3470b, mmu-miR-3474, mmu-miR-5125
